Y chromosome
Mus musculus, Gene Ontology annotations

The sex chromosome present in males of species in which the male is the heterogametic sex; generally, the sex chromosome that pairs with the X chromosome in the heterogametic sex. The Y chromosome is absent from the cells of females and present in one copy in the somatic cells of males.

Identifier: GO:0000806
Parent terms: is a sex chromosome
Aspect: cellular component
Evidence codes: IDA direct assay

Genes annotated directly (2):
- Cdk2 (cyclin dependent kinase 2): located in, IDA (part of spermatocyte; part of testis) PMID:17784788
- Sin3b (transcriptional regulator, SIN3B (yeast)): located in, IDA (part of testis) PMID:16787967
